Set: Papular mucinosis
Species: Homo sapiens
Database: Enrichr library Rare Diseases AutoRIF ARCHS4 Predictions
Set type: genes associated with a disease
Resource: https://amp.pharm.mssm.edu/geneshot/

Genes (200):
ACP5, ACSL1, ADA2, ADGRE2, ADORA2A, AMPD3, ANXA11, AOAH, AP5B1, APOBR, AQP9, ARAP1, ARHGEF2, ARRB2, BCL3, C1QA, C1QC, C3AR1, C5AR1, CAPG, CAPZB, CCL2, CCR1, CCR5, CCRL2,
CD14, CD163, CD4, CD68, CD84, CEBPB, CMKLR1, CREG1, CSF1R, CTSB, CTSD, CTSL, CTSS, CTSZ, CXCL16, CXCL3, CYBA, CYBB, CYP27A1, CYTH4, DHX58, DRAM1, EFHD2, EHBP1L1, EHD1,
ELF4, EMILIN2, FCER1G, FCGRT, FERMT3, FGR, FLVCR2, FMNL1, FPR3, FTL, FURIN, GBP2, GM2A, GMIP, GNAI2, GPR84, GPSM3, GRAMD1A, GRN, HCK, HCLS1, HEXB, HK3, HLA-A, ICAM1,
IER3, IFI30, IFNGR2, IL10RA, IL13RA1, IL17RA, IL1RN, IRAK2, IRF5, ISY1-RAB43, ITGAM, ITGAX, KCNQ1, LACTB, LAMP1, LAP3, LAPTM5, LCP2, LGALS9, LGMN, LHFPL2, LILRA6, LILRB1, LILRB2, LILRB3,
LILRB4, LILRB5, LITAF, LRRC25, LSP1, LYN, MAN2B1, MAP2K3, MAPKAPK2, METRNL, MGAT1, MMP19, MMP9, MOB3C, MPEG1, MSC, MYD88, MYO9B, N4BP1, NCF2, NCKAP1L, NFKB1, NFKB2, NINJ1, NPC2,
NPL, NR1H3, NUCB1, OGFR, OSCAR, PARP12, PFKFB3, PIK3AP1, PIK3R5, PILRA, PLAUR, PLCB2, PLEKHO1, PLEKHO2, PPM1M, PPP1R18, PRKCD, PSAP, PTAFR, PTPRE, RAB7B, RAPGEF1, RELB, RHOG, RIN3,
RIPK1, RNF19B, RPS6KA1, SBNO2, SECTM1, SH3BP1, SIGLEC1, SIGLEC9, SIRPA, SLAMF8, SLC15A3, SLC43A2, SLC7A7, SLC8B1, SLCO2B1, SPHK1, SPI1, SQOR, SRC, STAB1, STAT6, STK40, STX11, STXBP2, TAP1,
TBC1D2B, TBXAS1, TCIRG1, THEMIS2, TICAM1, TLR2, TMBIM1, TMEM127, TNFAIP2, TNFRSF14, TNFRSF1A, TNFRSF1B, TNFSF13, TNIP1, TOM1, TRAF1, TRIM25, TYMP, TYROBP, UNC93B1, VASP, VAV1, VSIG4, ZC3H12A, ZNFX1
